# Alport syndrome

Organism: Homo sapiens
Source: Enrichr library Rare Diseases AutoRIF Gene Lists
Set type: genes associated with a disease
Resource: https://amp.pharm.mssm.edu/geneshot/

Genes (116):
- ABO (ABO, alpha 1-3-N-acetylgalactosaminyltransferase and alpha 1-3-galactosyltransferase)
- ABR (ABR activator of RhoGEF and GTPase)
- ACE (angiotensin I converting enzyme)
- ACE2 (angiotensin converting enzyme 2)
- ACSL4 (acyl-CoA synthetase long chain family member 4)
- ACTN4 (actinin alpha 4)
- AFP (alpha fetoprotein)
- AMMECR1 (AMMECR nuclear protein 1)
- ANG (angiogenin)
- APOE (apolipoprotein E)
- APOL1 (apolipoprotein L1)
- APP (amyloid beta precursor protein)
- BAD (BCL2 associated agonist of cell death)
- C1S (complement C1s)
- C2 (complement C2)
- C3 (complement C3)
- C5 (complement C5)
- C9 (complement C9)
- CCN2 (cellular communication network factor 2)
- CCR2 (C-C motif chemokine receptor 2)
- CD151 (CD151 molecule (Raph blood group))
- CD2 (CD2 molecule)
- CD2AP (CD2 associated protein)
- CD34 (CD34 molecule)
- CD4 (CD4 molecule)
- CDC42 (cell division cycle 42)
- CFH (complement factor H)
- CFHR5 (complement factor H related 5)
- CFTR (CF transmembrane conductance regulator)
- CGA (glycoprotein hormones, alpha polypeptide)
- CGN (cingulin)
- CLRN1 (clarin 1)
- COIL (coilin)
- COL1A1 (collagen type I alpha 1 chain)
- COL1A2 (collagen type I alpha 2 chain)
- COL4A1 (collagen type IV alpha 1 chain)
- COL4A2 (collagen type IV alpha 2 chain)
- COL4A3 (collagen type IV alpha 3 chain)
- COL4A4 (collagen type IV alpha 4 chain)
- COL4A5 (collagen type IV alpha 5 chain)
- COL4A6 (collagen type IV alpha 6 chain)
- COL5A1 (collagen type V alpha 1 chain)
- CTNS (cystinosin, lysosomal cystine transporter)
- CYP24A1 (cytochrome P450 family 24 subfamily A member 1)
- CYP27B1 (cytochrome P450 family 27 subfamily B member 1)
- DDR1 (discoidin domain receptor tyrosine kinase 1)
- DPT (dermatopontin)
- EGFR (epidermal growth factor receptor)
- ERG (ETS transcription factor ERG)
- EYA1 (EYA transcriptional coactivator and phosphatase 1)
- F3 (coagulation factor III, tissue factor)
- FAN1 (FANCD2 and FANCI associated nuclease 1)
- FGF23 (fibroblast growth factor 23)
- FGFR3 (fibroblast growth factor receptor 3)
- FH (fumarate hydratase)
- FN1 (fibronectin 1)
- GALE (UDP-galactose-4-epimerase)
- GAPDH (glyceraldehyde-3-phosphate dehydrogenase)
- GJB6 (gap junction protein beta 6)
- GLA (galactosidase alpha)
- HLA-A (major histocompatibility complex, class I, A)
- HMOX1 (heme oxygenase 1)
- HNF1B (HNF1 homeobox B)
- HP (haptoglobin)
- ICAM1 (intercellular adhesion molecule 1)
- INS (insulin)
- ITGA4 (integrin subunit alpha 4)
- KIT (KIT proto-oncogene, receptor tyrosine kinase)
- KLF4 (KLF transcription factor 4)
- LAMA5 (laminin subunit alpha 5)
- LAMB1 (laminin subunit beta 1)
- LAMB2 (laminin subunit beta 2)
- LCN2 (lipocalin 2)
- LMX1B (LIM homeobox transcription factor 1 beta)
- LUM (lumican)
- MEFV (MEFV innate immunity regulator, pyrin)
- MEN1 (menin 1)
- MMP12 (matrix metallopeptidase 12)
- MMP9 (matrix metallopeptidase 9)
- MUC1 (mucin 1, cell surface associated)
- MYC (MYC proto-oncogene, bHLH transcription factor)
- MYH9 (myosin heavy chain 9)
- MYO1E (myosin IE)
- NPHP1 (nephrocystin 1)
- NPHP4 (nephrocystin 4)
- NPHS1 (NPHS1 adhesion molecule, nephrin)
- NPHS2 (NPHS2 stomatin family member, podocin)
- NPS (neuropeptide S)
- NUCLEOLIN (nucleolin multifunctional protein)
- PAM (peptidylglycine alpha-amidating monooxygenase)
- PAX2 (paired box 2)
- PAX3 (paired box 3)
- PIP (prolactin induced protein)
- PKD1 (polycystin 1, transient receptor potential channel interacting)
- PKD2 (polycystin 2, transient receptor potential cation channel)
- PKHD1 (PKHD1 ciliary IPT domain containing fibrocystin/polyductin)
- POLE (DNA polymerase epsilon, catalytic subunit)
- PRB2 (proline rich protein BstNI subfamily 2)
- PTH (parathyroid hormone)
- RAB33A (RAB33A, member RAS oncogene family)
- RAC1 (Rac family small GTPase 1)
- REN (renin)
- SOX2 (SRY-box transcription factor 2)
- SRI (sorcin)
- SRY (sex determining region Y)
- SYNPO (synaptopodin)
- TGFB1 (transforming growth factor beta 1)
- TIMP1 (TIMP metallopeptidase inhibitor 1)
- TNF (tumor necrosis factor)
- TRPC6 (transient receptor potential cation channel subfamily C member 6)
- TRPM2 (transient receptor potential cation channel subfamily M member 2)
- UMOD (uromodulin)
- USH2A (usherin)
- VEGFA (vascular endothelial growth factor A)
- VHL (von Hippel-Lindau tumor suppressor)
- WT1 (WT1 transcription factor)
